Neuropathic pain
Homo sapiens, miEAA, MNDR precursor

microRNAs (2):
- hsa-mir-23b
- hsa-mir-183
